Organism: Homo sapiens
Source: Harmonizome dataset HuGE Navigator Gene-Phenotype Associations
Set type: phenotype
Association: gene-phenotype associations by automated GWAS curation
Measurement: genetic association by text-mining

Genes (16):
- APOE (apolipoprotein E)
- CD14 (CD14 molecule)
- ESR1 (estrogen receptor 1)
- HLA-B (major histocompatibility complex, class I, B)
- HLA-DQB1 (major histocompatibility complex, class II, DQ beta 1)
- HLA-DRB1 (major histocompatibility complex, class II, DR beta 1)
- IL1A (interleukin 1 alpha)
- IL1B (interleukin 1 beta)
- IL1RN (interleukin 1 receptor antagonist)
- IL6 (interleukin 6)
- MGP (matrix Gla protein)
- MIF (macrophage migration inhibitory factor)
- MMP1 (matrix metallopeptidase 1)
- OGG1 (8-oxoguanine DNA glycosylase)
- TNF (tumor necrosis factor)
- VDR (vitamin D receptor)

Set: Tooth Loss
